Organism: Homo sapiens
Source: Harmonizome dataset HPO Gene-Disease Associations
Set type: phenotype
Association: gene-phenotype associations by mapping disease genes to disease phenotypes
Measurement: association by data aggregation

Genes (103):
ABCD3, AIP, AMACR, ANKRD11, ARID1A, ARID1B, ASXL1, ATP6V0A2, ATR, B3GLCT, B4GALT7, BMP4, BRAF, CCBE1, CD96, CHD7, CHST3, CREBBP, DDX11, DIS3L2, DOCK6, DOK7, DPAGT1, EHMT1, ESCO2,
EXT1, FGD1, FGF9, FGFR2, FGFR3, FIG4, FNBP4, G6PC3, GATA1, GDF5, HDAC4, HDAC8, HRAS, IFT122, KAT6B, KRAS, LIFR, MAP2K1, MAP2K2, MED12, MYH3, NAA10, NBAS, NECTIN1, NIPBL,
NOG, OFD1, PEPD, PEX1, PEX10, PEX11B, PEX12, PEX13, PEX14, PEX16, PEX19, PEX2, PEX26, PEX3, PEX5, PEX6, PIEZO2, PLOD3, RAD21, RAPSN, RBM10, RIN2, RNU4ATAC, ROR2, RPS6KA3,
SEMA3E, SETBP1, SIX6, SLC16A2, SLC39A13, SMARCA4, SMARCB1, SMARCE1, SMC1A, SMC3, SMOC1, SOX11, SPECC1L, TBX2, TBX4, TCF12, TCF4, TFAP2A, TNNI2, TNNT3, TPM2, TRPS1, TWIST1, UBA1, UBR1,
VPS13B, WNT7A, XYLT1

Gene set: abnormal palmar dermatoglyphics
An abnormality of the dermatoglyphs, i.e., an abnormality of the patterns of ridges of the skin of palm of hand. (Human Phenotype Ontology, HP_0001018)
Link: http://compbio.charite.de/hpoweb/showterm?id=HP:0001018
